Organism: Homo sapiens
Source: miEAA, miRTarBase mature

microRNAs (30):
hsa-let-7e-5p, hsa-miR-1277-3p, hsa-miR-1277-5p, hsa-miR-130b-5p, hsa-miR-142-3p, hsa-miR-190a-3p, hsa-miR-192-5p, hsa-miR-215-5p, hsa-miR-329-3p, hsa-miR-3616-5p, hsa-miR-3617-5p, hsa-miR-362-3p, hsa-miR-3668, hsa-miR-3675-3p, hsa-miR-376a-2-5p, hsa-miR-3935, hsa-miR-3941, hsa-miR-4635, hsa-miR-4670-3p, hsa-miR-4724-3p, hsa-miR-4753-3p, hsa-miR-4789-3p, hsa-miR-4789-5p, hsa-miR-5011-5p, hsa-miR-526b-5p,
hsa-miR-573, hsa-miR-578, hsa-miR-603, hsa-miR-641, hsa-miR-8485

microRNA set: STAM
